microRNA set: GO0005515 protein binding
Species: Homo sapiens
Database: miEAA, miRWalk GO mature

microRNAs (513):
hsa-let-7a-3p, hsa-let-7a-5p, hsa-let-7b, hsa-let-7b-5p, hsa-let-7c, hsa-let-7c-3p, hsa-let-7c-5p, hsa-let-7d, hsa-let-7d-5p, hsa-let-7e, hsa-let-7e-3p, hsa-let-7e-5p, hsa-let-7f-1-3p, hsa-let-7f-2-3p, hsa-let-7f-5p, hsa-let-7g, hsa-let-7g-3p, hsa-let-7g-5p, hsa-let-7i, hsa-let-7i-5p, hsa-miR-1-3p, hsa-miR-100-5p, hsa-miR-101-3p, hsa-miR-101-5p, hsa-miR-103a-3p,
hsa-miR-105-5p, hsa-mir-106a, hsa-miR-106a-5p, hsa-mir-106b, hsa-miR-106b-3p, hsa-miR-106b-5p, hsa-miR-107, hsa-miR-10a-3p, hsa-miR-10a-5p, hsa-miR-10b-5p, hsa-miR-1180-3p, hsa-miR-122-5p, hsa-miR-1224-3p, hsa-miR-1224-5p, hsa-miR-1225-3p, hsa-miR-1225-5p, hsa-miR-1226-3p, hsa-miR-1226-5p, hsa-miR-1227-3p, hsa-miR-1228-3p, hsa-miR-1229-3p, hsa-miR-1236-3p, hsa-miR-124-3p, hsa-miR-1245a, hsa-miR-1249-3p,
hsa-miR-1250-5p, hsa-miR-1256, hsa-mir-1258, hsa-miR-1258, hsa-miR-125a-3p, hsa-miR-125a-5p, hsa-miR-125b-2-3p, hsa-miR-125b-5p, hsa-miR-126-3p, hsa-miR-126-5p, hsa-miR-1260a, hsa-miR-1260b, hsa-miR-1268a, hsa-miR-127-3p, hsa-miR-1270, hsa-miR-1271-5p, hsa-miR-1276, hsa-miR-128-3p, hsa-miR-1284, hsa-miR-1285-3p, hsa-miR-1287-5p, hsa-miR-129-1-3p, hsa-miR-129-2-3p, hsa-miR-129-5p, hsa-miR-1292-5p,
hsa-miR-1295a, hsa-miR-1296-5p, hsa-miR-1301-3p, hsa-miR-1303, hsa-miR-1304-5p, hsa-miR-1307-3p, hsa-miR-130a-3p, hsa-miR-130b-3p, hsa-miR-130b-5p, hsa-miR-132-3p, hsa-miR-132-5p, hsa-miR-133a-3p, hsa-miR-133b, hsa-miR-134-5p, hsa-miR-135a-5p, hsa-miR-135b-5p, hsa-miR-136-5p, hsa-miR-137-3p, hsa-miR-138-5p, hsa-miR-139-3p, hsa-miR-139-5p, hsa-miR-140-3p, hsa-miR-140-5p, hsa-miR-141-3p, hsa-miR-142-3p,
hsa-miR-143-3p, hsa-miR-144-3p, hsa-miR-145-5p, hsa-miR-146a-5p, hsa-miR-146b-3p, hsa-miR-146b-5p, hsa-miR-147a, hsa-miR-148a-3p, hsa-miR-148b-3p, hsa-miR-148b-5p, hsa-miR-149-3p, hsa-miR-149-5p, hsa-miR-150-5p, hsa-miR-151a-3p, hsa-miR-151a-5p, hsa-miR-152-3p, hsa-miR-153-3p, hsa-miR-154-5p, hsa-miR-155-3p, hsa-miR-155-5p, hsa-miR-15a-3p, hsa-miR-15a-5p, hsa-miR-15b-3p, hsa-miR-15b-5p, hsa-miR-16-1-3p,
hsa-miR-16-5p, hsa-miR-17-3p, hsa-miR-17-5p, hsa-miR-181a-2-3p, hsa-miR-181a-3p, hsa-miR-181a-5p, hsa-miR-181b-5p, hsa-miR-181c-5p, hsa-miR-181d-5p, hsa-miR-182-3p, hsa-miR-182-5p, hsa-miR-183-3p, hsa-miR-183-5p, hsa-miR-184, hsa-miR-185-3p, hsa-miR-185-5p, hsa-miR-186-3p, hsa-miR-186-5p, hsa-miR-187-3p, hsa-miR-188-3p, hsa-miR-188-5p, hsa-miR-18a-3p, hsa-miR-18a-5p, hsa-miR-18b-5p, hsa-miR-1909-3p,
hsa-miR-1909-5p, hsa-miR-190a-5p, hsa-miR-191-3p, hsa-miR-191-5p, hsa-miR-1910-5p, hsa-miR-1914-3p, hsa-miR-1914-5p, hsa-miR-1915-5p, hsa-miR-192-5p, hsa-miR-193a-3p, hsa-miR-193a-5p, hsa-miR-193b-3p, hsa-miR-193b-5p, hsa-miR-194-5p, hsa-miR-195-5p, hsa-miR-196a-3p, hsa-miR-196a-5p, hsa-miR-196b-3p, hsa-miR-196b-5p, hsa-miR-197-3p, hsa-miR-198, hsa-miR-199a-3p, hsa-miR-199a-5p, hsa-miR-199b-5p, hsa-miR-19a-3p,
hsa-miR-19b-1-5p, hsa-miR-19b-3p, hsa-miR-200a-3p, hsa-miR-200b-3p, hsa-miR-200c-3p, hsa-miR-202-3p, hsa-miR-203a-3p, hsa-miR-204-5p, hsa-miR-205-5p, hsa-miR-206, hsa-miR-208a-3p, hsa-miR-208b-3p, hsa-miR-20a-3p, hsa-miR-20a-5p, hsa-miR-20b-5p, hsa-miR-21-3p, hsa-miR-21-5p, hsa-miR-210-3p, hsa-miR-211-5p, hsa-miR-2110, hsa-miR-212-3p, hsa-miR-214-3p, hsa-miR-215-5p, hsa-miR-216a-5p, hsa-miR-216b-5p,
hsa-miR-217-5p, hsa-miR-218-5p, hsa-miR-219a-5p, hsa-miR-22-3p, hsa-miR-22-5p, hsa-miR-221-3p, hsa-miR-221-5p, hsa-miR-222-3p, hsa-miR-223-3p, hsa-miR-224-5p, hsa-miR-23a-3p, hsa-miR-23b-3p, hsa-miR-23b-5p, hsa-miR-24-2-5p, hsa-miR-24-3p, hsa-miR-25-3p, hsa-miR-25-5p, hsa-miR-26a-5p, hsa-miR-26b-3p, hsa-miR-26b-5p, hsa-miR-27a-3p, hsa-miR-27b-3p, hsa-miR-28-3p, hsa-miR-28-5p, hsa-miR-296-3p,
hsa-miR-296-5p, hsa-miR-298, hsa-miR-299-3p, hsa-miR-299-5p, hsa-miR-29a-3p, hsa-miR-29b-2-5p, hsa-miR-29b-3p, hsa-miR-29c-3p, hsa-miR-29c-5p, hsa-miR-301a-3p, hsa-miR-301b-3p, hsa-miR-302a-3p, hsa-miR-302b-3p, hsa-miR-302b-5p, hsa-miR-302c-3p, hsa-miR-302d-3p, hsa-miR-3065-3p, hsa-miR-30a-3p, hsa-miR-30a-5p, hsa-miR-30b-3p, hsa-miR-30b-5p, hsa-miR-30c-1-3p, hsa-miR-30c-2-3p, hsa-miR-30c-5p, hsa-miR-30d-5p,
hsa-miR-30e-3p, hsa-miR-30e-5p, hsa-mir-31, hsa-miR-31-3p, hsa-miR-31-5p, hsa-miR-3144-3p, hsa-miR-3157-5p, hsa-miR-3176, hsa-miR-3177-3p, hsa-miR-3187-3p, hsa-miR-3188, hsa-miR-3196, hsa-miR-3198, hsa-miR-32-5p, hsa-miR-3200-3p, hsa-miR-320a-3p, hsa-miR-320b, hsa-miR-320c, hsa-miR-320d, hsa-miR-323a-3p, hsa-miR-324-3p, hsa-miR-324-5p, hsa-miR-326, hsa-mir-328, hsa-miR-328-3p,
hsa-miR-330-3p, hsa-miR-330-5p, hsa-miR-331-3p, hsa-miR-331-5p, hsa-miR-335-5p, hsa-miR-337-3p, hsa-miR-338-3p, hsa-miR-338-5p, hsa-miR-339-3p, hsa-miR-339-5p, hsa-miR-33a-5p, hsa-miR-33b-5p, hsa-miR-340-3p, hsa-miR-340-5p, hsa-miR-342-3p, hsa-miR-342-5p, hsa-miR-345-5p, hsa-miR-346, hsa-miR-34a-3p, hsa-miR-34a-5p, hsa-miR-34b-3p, hsa-miR-34b-5p, hsa-miR-34c-5p, hsa-miR-3605-3p, hsa-miR-361-3p,
hsa-miR-361-5p, hsa-miR-3615, hsa-miR-3619-5p, hsa-miR-362-3p, hsa-miR-362-5p, hsa-miR-3620-3p, hsa-miR-363-3p, hsa-miR-365a-3p, hsa-miR-3679-3p, hsa-miR-369-5p, hsa-miR-3691-5p, hsa-miR-370-3p, hsa-miR-372-3p, hsa-miR-373-3p, hsa-miR-374a-5p, hsa-miR-374b-5p, hsa-miR-375-3p, hsa-miR-376a-3p, hsa-miR-376a-5p, hsa-miR-376c-3p, hsa-miR-377-3p, hsa-miR-378a-3p, hsa-miR-378a-5p, hsa-miR-378c, hsa-miR-379-5p,
hsa-miR-380-5p, hsa-miR-383-5p, hsa-miR-3909, hsa-miR-3928-3p, hsa-miR-3929, hsa-miR-3934-5p, hsa-miR-3943, hsa-miR-409-3p, hsa-miR-421, hsa-miR-422a, hsa-miR-423-3p, hsa-miR-423-5p, hsa-miR-424-3p, hsa-miR-424-5p, hsa-miR-425-3p, hsa-miR-425-5p, hsa-miR-4284, hsa-miR-4286, hsa-miR-429, hsa-miR-4324, hsa-miR-4326, hsa-miR-433-3p, hsa-miR-448, hsa-miR-449a, hsa-miR-449b-5p,
hsa-miR-449c-5p, hsa-miR-450a-1-3p, hsa-miR-450a-5p, hsa-miR-450b-5p, hsa-miR-451a, hsa-miR-454-3p, hsa-miR-454-5p, hsa-miR-455-3p, hsa-miR-455-5p, hsa-miR-483-3p, hsa-miR-483-5p, hsa-miR-484, hsa-miR-485-3p, hsa-miR-485-5p, hsa-miR-486-5p, hsa-miR-488-5p, hsa-miR-489-3p, hsa-mir-491, hsa-miR-491-5p, hsa-miR-494-3p, hsa-miR-495-3p, hsa-miR-497-5p, hsa-miR-498-5p, hsa-miR-499a-5p, hsa-miR-500a-3p,
hsa-miR-500a-5p, hsa-miR-501-3p, hsa-miR-501-5p, hsa-miR-502-3p, hsa-miR-502-5p, hsa-miR-503-5p, hsa-miR-504-5p, hsa-miR-505-3p, hsa-miR-505-5p, hsa-miR-506-3p, hsa-miR-509-3p, hsa-miR-512-3p, hsa-miR-512-5p, hsa-miR-513a-3p, hsa-miR-513a-5p, hsa-miR-515-3p, hsa-miR-518a-5p, hsa-miR-518b, hsa-miR-519a-3p, hsa-miR-519b-3p, hsa-miR-519c-3p, hsa-miR-519d-3p, hsa-miR-519e-3p, hsa-miR-520a-3p, hsa-miR-520b-3p,
hsa-mir-520c, hsa-miR-520c-3p, hsa-miR-520g-3p, hsa-miR-520h, hsa-miR-521, hsa-miR-522-3p, hsa-miR-524-5p, hsa-miR-532-3p, hsa-miR-532-5p, hsa-miR-542-3p, hsa-miR-542-5p, hsa-miR-545-3p, hsa-miR-548a-3p, hsa-miR-548b-3p, hsa-miR-548d-3p, hsa-miR-548d-5p, hsa-miR-550a-3p, hsa-miR-550a-5p, hsa-miR-551b-3p, hsa-miR-559, hsa-miR-562, hsa-miR-569, hsa-miR-572, hsa-miR-574-5p, hsa-miR-576-5p,
hsa-miR-577, hsa-miR-582-5p, hsa-miR-584-5p, hsa-miR-589-3p, hsa-miR-589-5p, hsa-miR-590-3p, hsa-miR-590-5p, hsa-miR-595, hsa-miR-598-3p, hsa-miR-603, hsa-miR-605-5p, hsa-miR-608, hsa-miR-610, hsa-miR-612, hsa-miR-613, hsa-miR-615-3p, hsa-miR-615-5p, hsa-miR-616-5p, hsa-miR-620, hsa-miR-622, hsa-miR-624-3p, hsa-miR-625-5p, hsa-miR-628-3p, hsa-miR-628-5p, hsa-miR-629-3p,
hsa-miR-629-5p, hsa-miR-630, hsa-miR-632, hsa-miR-633, hsa-miR-636, hsa-miR-639, hsa-miR-641, hsa-miR-642a-5p, hsa-miR-644a, hsa-miR-650, hsa-miR-652-3p, hsa-miR-654-3p, hsa-miR-657, hsa-miR-659-3p, hsa-miR-660-5p, hsa-miR-661, hsa-miR-663a, hsa-miR-664a-3p, hsa-miR-671-3p, hsa-miR-671-5p, hsa-miR-675-5p, hsa-miR-7-1-3p, hsa-miR-7-5p, hsa-miR-708-3p, hsa-miR-708-5p,
hsa-miR-744-3p, hsa-miR-744-5p, hsa-miR-758-3p, hsa-miR-760, hsa-miR-765, hsa-miR-766-3p, hsa-miR-769-3p, hsa-miR-769-5p, hsa-miR-802, hsa-miR-874-3p, hsa-miR-876-3p, hsa-mir-877, hsa-miR-877-3p, hsa-miR-877-5p, hsa-miR-885-5p, hsa-miR-892b, hsa-miR-9-3p, hsa-miR-9-5p, hsa-miR-92a-1-5p, hsa-miR-92a-3p, hsa-miR-92b-3p, hsa-miR-92b-5p, hsa-miR-93-3p, hsa-miR-93-5p, hsa-miR-935,
hsa-miR-937-3p, hsa-miR-939-5p, hsa-miR-940, hsa-miR-941, hsa-miR-942-5p, hsa-miR-943, hsa-miR-95-3p, hsa-miR-96-5p, hsa-miR-98-5p, hsa-miR-99a-3p, hsa-miR-99a-5p, hsa-miR-99b-3p, hsa-miR-99b-5p
